microRNA set: LINC00467
Species: Homo sapiens
Database: miEAA, NPInter mature

microRNAs (6):
- hsa-miR-106a-3p
- hsa-miR-132-3p
- hsa-miR-212-5p
- hsa-miR-28-3p
- hsa-miR-299-3p
- hsa-miR-433-3p
